GO term: UDP-galactose transmembrane transporter activity
Species: Canis lupus familiaris
Database: Gene Ontology annotations
Description: Enables the transfer of a UDP-galactose from one side of a membrane to the other. UDP-galactose is a substance composed of galactose in glycosidic linkage with uridine diphosphate.
Identifier: GO:0005459
Parent terms: is a pyrimidine nucleotide-sugar transmembrane transporter activity
Aspect: molecular function
Evidence codes: IBA biological aspect of ancestor; IEA electronic annotation

Genes annotated directly (3):
- SLC35A2 (solute carrier family 35 member A2): enables, IBA
- SLC35A3 (solute carrier family 35 member A3): enables, IBA; IEA
- SLC35B1 (solute carrier family 35 member B1): enables, IBA; IEA
